# PMC5379068-ncomms14844-s2.xls-Anti-ROS Gene analysis-Effects Of shRNA Knockdown Of 438 anti-ROS Stress Genes Following Multi-Omics Analysis Of Project Achilles V2 4 ROS1

Organism: Homo sapiens
Source: Enrichr library Rummagene kinases
Set type: gene sets mined from supplementary tables of open-access papers
Resource: https://rummagene.com/

Genes (440):
ABCA2, ABCB11, ABCB6, ABCB9, ABCC1, ABCC5, ABT1, ACO1, ACTR10, ADA, ADAM9, ADAMTS12, ADARB1, ADNP2, AGAP3, AIFM2, AKAP8, AKR1C1, AKR1C2, AKR1C3, AKR1C4, ALDH3B1, ALKBH2, ALOX12, ALPG,
ALPI, ALPP, ALS2, ANXA1, ANXA6, AOX1, APOA1, APOD, APOE, APP, APTX, AQP1, ARG1, ARID3A, ARNT, ATF3, ATOX1, ATP5F1E, ATP5F1EP2, ATP7A, ATRN, ATXN1, AZIN1, B2M, BCL2,
BCL2L11, BMP7, BNIP3, BRD2, BTG1, CAMK2D, CASC3, CASP3, CASP6, CAT, CBX8, CCL19, CCL5, CCR7, CCS, CD226, CD27, CD38, CD83, CDK1, CDK17, CDK2, CDK6, CEBPA, CHRNA4,
CHST11, CLN8, CLTC, CLU, CLYBL, CMPK1, COL1A1, CREBZF, CRYAA, CRYAB, CRYGD, CST3, CWC27, CYBB, CYGB, CYP2E1, DAD1, DBH, DDIT3, DENND4C, DGCR6, DGCR6L, DHCR24, DHRS2, DIABLO,
DNAJA2, DPEP1, DPF3, DST, DUOX1, DUOX2, DUSP1, DUSP2, DUSP5, DYNC1LI1, ECT2, EGLN1, EHMT1, EP300, EPAS1, EPB41, EPHX2, EPX, ERBB4, ERCC1, ERCC2, ERCC3, ERCC6, ERCC8, ETFDH,
ETS1, ETV5, F13A1, F3, FABP1, FABP2, FADD, FANCC, FBLN5, FECH, FER, FLNB, FOS, FOSL1, FOXM1, FOXO1, FTH1, FTL, FXN, G6PD, GAB1, GABBR2, GAPDH, GATM, GCLC,
GCLM, GDF15, GJA3, GLRX2, GNAI2, GNAO1, GPI, GPX2, GPX3, GPX5, GPX7, GRK2, GRM8, GSR, GSS, GSTP1, GSTZ1, GTF2I, HAO1, HAUS3, HBB, HBD, HBE1, HDAC5, HDAC6,
HERC1, HES1, HGD, HIF1A, HMOX1, HMOX2, HNF1A, HP, HPR, HPRT1, HSPA1A, HSPA1B, HTATIP2, HTRA3, HYAL1, HYAL2, IDH1, IGF2R, IL18, IL18BP, IL1A, IL1B, IL1R1, IL4I1, IL6,
IRF2, IRF2BPL, JAK2, JUN, KCNN3, KLF2, KRT1, KRT16, LBR, LCK, LCN2, LIAS, LMNB2, LONP1, LPO, LRP12, LRP8, LRRK2, LY96, MAFG, MAP2K1, MAP3K5, MAPK7, MAPT, MARK2,
MB, MBL2, ME1, MFSD11, MICA, MICB, MMEL1, MOV10L1, MPO, MPPE1, MSL3, MSRA, MT3, MTF1, MTF2, MYH7, NCF2, NDUFA12, NDUFA6, NDUFB4, NDUFS2, NDUFS8, NECTIN1, NEIL1, NELL2,
NES, NET1, NEUROD4, NFE2L2, NFKB1, NOX4, NPTXR, NQO1, NQO2, NUDT1, NUMBL, NUP153, OGG1, OLR1, OR2AT4, OXSR1, P2RY10, PARK7, PARN, PAX2, PDCD1LG2, PDCD6IP, PEBP1, PGRMC2, PILRB,
PIP5K1C, PIR, PKD2, PKIA, PLA2G4A, PLA2G6, PLA2R1, PLCG1, PLD2, PLK3, PMF1, PMF1-BGLAP, PML, PNKP, PNPT1, PON2, PPARGC1A, PPARGC1B, PPIF, PPP1R15B, PPP2CB, PRDM1, PRDX1, PRDX2, PRDX3,
PRDX4, PRDX5, PRDX6, PREX1, PRKAA1, PRKACB, PRKCA, PRKCB, PRKD1, PRNP, PRODH, PROK2, PSAP, PSEN1, PSIP1, PSMA3, PSMB5, PTEN, PTGES3, PTGS1, PTGS2, PTK2B, PTPRK, PTPRN, PYCR1,
RAB10, RAB2B, RAB35, RAMP3, RAP2A, RAPGEF1, RASAL3, RASSF6, RCAN1, RELA, RFFL, RGS14, RHOB, RNF213, RNF7, RNH1, ROCK1, RRM2B, RXRA, S100A6, SAR1B, SAT1, SCAND1, SCARA3, SDC1,
SELENOS, SEMA7A, SERPINE1, SETBP1, SFTPB, SFTPC, SFTPD, SGK2, SH3BP5L, SHC1, SIN3A, SIRT1, SIRT2, SLAMF7, SLC11A2, SLC14A2, SLC23A2, SLC25A25, SLC3A2, SLC48A1, SLC7A11, SLC8A1, SLCO5A1, SNCA, SOD1,
SOD2, SOD3, SORBS2, SPRY3, SQSTM1, SRXN1, SSH1, ST6GALNAC1, STARD13, STK24, STK25, STX3, TACR1, TAF15, TANK, TAT, TBXAS1, TEC, TFE3, THBS1, TKT, TLR4, TNFRSF1A, TNFRSF8, TNFSF14,
TP53, TPM4, TPO, TRAP1, TRIM56, TRPA1, TRPM2, TSC22D1, TTN, TXN, TXN2, TXNIP, TXNRD1, TXNRD2, UACA, UBC, UBE2E2, UCN, UCP2, UCP3, UGT1A1, UGT1A6, UGT2B10, UGT2B11, UGT2B15,
UGT2B17, UGT2B28, UGT2B4, UGT2B7, UNKL, VCP, VEZF1, VRK2, WRN, XPA, YKT6, YWHAG, ZAP70, ZMYND8, ZNF148

Study: PMC5379068
